Organism: Homo sapiens
Source: UniBind robust binding sites (part 7 of 7)
Method: ChIP-seq peaks with a well-placed motif match, within 1000 bases of a transcription start site; from most of the collection's experiments

Genes with a site, most supported first, continued:
ARHGDIG, CAPN15, ENSG00000277142, PRR35, MSLNL, AL023882.1, AC009041.3, TPSD1, TPSP2, ENSG00000279930, AL031600.2, TRAF7, SNORD60, SNHG19, ENSG00000281010, CASKIN1, RNPS1, MIR3677, FLYWCH2, AC004233.2, CLDN9, HCFC1R1, THOC6, LOC100128770, MTCO1P28,
IFT38, AC006111.1, DNASE1, DNAJA3, ENSG00000285952, ENSG00000260338, RBFOX1, ENSG00000287340, AC005774.2, USP7, RNU6-633P, MIR548H2, AC109597.2, ENSG00000262801, LINC03107, AC026401.1, GPRC5B, ENSG00000263237, THUMPD1, ENSG00000271609, OTOA, PDZD9, MOSMO, AC092119.3, SDR42E2,
CDR2, CDR2-DT, HS3ST2, LOC107984851, CHP2, ENSG00000279756, ENSG00000262587, LCMT1P1, AC109449.1, APOBR, AC133550.2, C16orf54, AC009133.3, LOC112694756, SEPTIN1, DCTPP1, RNU6-416P, PHKG2, ENSG00000280211, ZNF629, AC135048.2, HSD3B7, STX1B, PRSS8, ENSG00000289930,
AC074050.2, CLUHP3, ENSG00000259990, ENSG00000283065, AC018558.1, ENSG00000269622, RNA5SP407, RNA5SP406, RNA5SP408, RNA5SP409, LOC100421259, LINC02168, ENSG00000261047, AC018553.2, LINC02140, LOC105371272, AC007491.1, IRX5, CES1, ENSG00000261439, MT1M, MT1F, ARL2BP, ADGRG5, AC018552.3,
ENSG00000288753, AC092118.2, RNU6-20P, AC009107.1, ENSG00000260186, GOT2, ENSG00000245768, ENSG00000260851, TERB1, CES4A, ENSG00000289415, HSF4, EXOC3L1, ELMO3, AC027682.2, AC027682.3, ENKD1, C16orf86, DPEP3, MIR6773, RNU6-1262P, SLC7A6OS, PRMT7, SMPD3, AC099521.3,
CDH3, HAS3, NIP7, COG8, NQO1, IL34, ENSG00000289937, AC087565.2, RFWD3, TMPOP2, ENSG00000280152, LINC02125, VN2R10P, WWOX, WWOX-AS2, ENSG00000260479, MAF, AC009159.1, ENSG00000279378, ENSG00000197943, HSBP1, CDH13-AS2, ENSG00000288849, SLC38A8, ADAD2,
MIR5093, AC092377.1, AC018695.9, IRF8, ENSG00000268804, AC092723.5, LINC02135, ENSG00000268754, FENDRR, MTHFSD, FLJ30679, FOXC2, AC009108.2, C16orf95, C16orf95-DT, AC010536.3, ENSG00000260498, SLC7A5-AS1, MIR5189, MVD, PIEZO1-AS1, AC138028.5, GALNS, TRAPPC2L, ENSG00000205018,
ENSG00000261226, AC135782.2, ACSF3, ANKRD11-DT, DBNDD1, PRDM7, DOC2B, LIAT1, LOC105371430, VPS53, ENSG00000235361, AC144836.1, INPP5K, PITPNA-AS1, HIC1, ENSG00000263345, ENSG00000272911, MIR6776, CTNS, SHPK, ENSG00000262304, RN7SL774P, SPNS2, ENSG00000229782, ENO3,
ZFP3, ZFP3-DT, SLC13A5, FBXO39, ENSG00000279296, AC040977.1, MIR497, MIR195, ENSG00000267047, ENSG00000267532, AC003688.2, ENSG00000272884, SLC35G6, TNFSF13, AC016876.3, DNAH2, KDM6B, ENSG00000288993, MIR4521, RANGRF, CDRT8, PMP22, LOC124903931, ENSG00000279660, TVP23C,
TVP23C-CDRT4, ZNF286A, ENSG00000255104, AC002553.1, PIGL, TRPV2, AC093484.2, SNHG29, ENSG00000277108, LOC124903940, ZNF287, TNFRSF13B, LINC02090, ENSG00000278864, AC055811.1, COPS3, DRC3, TOM1L2, FLII, EVPLL, MAPK7, MFAP4, ALDH3A1, ENSG00000230607, ULK2,
AC015726.2, MAP2K3, LINC02693, ENSG00000266673, TUFMP1, AC129926.2, LOC124903956, PIGS, ENSG00000264066, ENSG00000263709, MYO18A, TAOK1, AC068025.1, MIR4523, CORO6, AC104564.2, CPD, ATAD5, AC138207.9, AC003101.2, SPACA3, CCL2, AC022706.1, SLFN14, AC015911.9,
ENSG00000271013, ENSG00000275944, CCL4, CCL3L3, LOC105371749, DHRS11, MRPL45, MIR4726, LOC105371762, RNA5SP440, PLXDC1, STAC2, TCAP, MIEN1, GSDMB, PSMD3, SNORD124, MIR6884, MED24, MIR6867, CDC6, CCR7, SMARCE1, AC073508.3, KRT12,
C17orf113, MLX, CNTNAP1, CCR10, AOC4P, G6PC1, AARSD1, IFI35, ENSG00000279602, LINC00910, ENSG00000288909, DHX8, CD300LG, FAM215A, ENSG00000267750, GRN, HEXIM2-AS2, FMNL1-AS1, ENSG00000263503, GOSR2, ENSG00000261886, ENSG00000262633, MYL4, ENSG00000228782, ENSG00000291120,
SP6, AC004477.3, SKAP1, HOXB2, HOXB3, AC103702.1, HOXB5, HOXB8, HOXB-AS4, HOXB13, IGF2BP1, AC091133.3, NGFR, SLC35B1, AC027801.1, PPP1R9B, CHAD, MYCBPAP, AC021491.1, SPATA20, CACNA1G, CA10, KIF2B, TMEM100, RNF126P1,
ENSG00000229590, MPO, ENSG00000266648, RNU1-108P, RNVU1-34, TUBD1, RPS6KB1, HEATR6, ENSG00000267416, WFDC21P, CA4, TBX4, AC005901.1, INTS2, AC080038.2, PRR29, ICAM2, SNORD104, SNHG25, SNORA50C, ENSG00000281311, AC006947.1, ENSG00000289877, C17orf58, LRRC37A16P,
AC007780.1, FAM20A, SOX9, SDK2, TTYH2, MGC16275, BTBD17, NHERF1, ENSG00000266036, MIR3615, TRIM80P, NUP85, AC011933.4, ENSG00000265342, UNK, MIR4738, EVPL, PRCD, AC015802.1, LOC122455342, AC016168.4, AC111170.1, AC021683.6, ENSG00000267676, ENSG00000267432,
TIMP2, ENSG00000262772, CARD14, ENDOV, RNF213-AS1, RPTOR, ENSG00000289764, LOC400627, CHMP6, AC127496.6, AC027601.3, TEPSIN, NDUFAF8, ENSG00000279187, ENSG00000185168, MIR4740, PDE6G, AC145207.2, MAFG-AS1, AC145207.1, MIR6787, AC132872.1, LINC01970, AC132938.1, NARF,
NARF-AS2, ENSG00000279744, AC144831.1, RPL23AP87, ENSG00000262094, CLUL1, ENSG00000266575, ENSG00000132204, EPB41L3, L3MBTL4, LINC00668, LAMA1, TXNDC2, MPPE1, AP001269.4, PPIAP56, CIDEA, ENSG00000267570, ENSG00000267239, ENSG00000279275, SNRPD1, AC027449.1, LAMA3, AQP4-AS1, DSC3,
TTR, B4GALT6, SLC25A52, ENSG00000267583, ARK2C, ENSG00000279250, ENSG00000267764, C18orf32, AC100778.3, MIR1539, CXXC1, ATP8B1, MIR122HG, AC105105.3, CCBE1, AC010776.2, AC090409.1, AC022726.2, CDH7, LINC01909, LOC105372187, NETO1, ENSG00000263958, AC134978.1, ENSG00000286186,
TPGS1, ENSG00000266933, MISP, MED16, RNU6-9, GRIN3B, ENSG00000267736, EFNA2, ENSG00000279009, ONECUT3, AMH, LINGO3, AC006538.3, DIRAS1, AC006538.4, AC006538.1, ENSG00000279599, ENSG00000252408, ENSG00000267436, GIPC3, TBXA2R, CACTIN-AS1, AC004637.1, ZFR2, ENSG00000266989,
ENSG00000289254, TMIGD2, FSD1, CHAF1A, AC011498.6, PLIN4, ENSG00000267408, FEM1A, AC005523.1, DUS3L, ENSG00000275234, DENND1C, TUBB4A, TNFSF9, ENSG00000269680, ENSG00000268758, CAMSAP3, MIR6792, AC010336.3, PRR36, PRAM1, OR7G1, ZNF177, ZNF561, ZNF561-AS1,
ENSG00000196605, COL5A3, C3P1, PPAN, PPAN-P2RY11, ICAM4, AC011461.1, RNU7-140P, AP1M2, DNM2, MIR638, ENSG00000267174, AC011472.3, PLPPR2, ENSG00000289985, ZNF69, ZNF763, ZNF844, ENSG00000214189, ENSG00000290812, ZNF20, LOC100289333, ZNF442, FBXW9, RNASEH2A,
KLF1, ENSG00000267417, C19orf67, ADGRL1, ENSG00000267147, DDX39A, PTGER1, GIPC1, SYDE1, ENSG00000268564, AC004257.1, CYP4F3, CYP4F36P, CYP4F11, ENSG00000267517, CIB3, KLF2-DT, ENSG00000290070, CPAMD8, NIBAN3, B3GNT3, JAK3, CCDC124, ENSG00000273654, RPS18P13,
IFI30, RAB3A, IQCN, LSM4, TM6SF2, ENSG00000267629, TSSK6, ZNF682, ZNF737, AC123912.2, AC020905.1, UQCRFS1, UQCRFS1-DT, TSHZ3, ENSG00000267662, AC008738.2, AC010485.1, CHST8, ZNF30, ENSG00000270876, LGI4, FAM187B, MAG, CD22, ENSG00000268222,
PMIS2, LIN37, PRODH2, LRFN3, CLIP3, ZNF566, ZNF566-AS1, ZNF850, ZNF850-DT, ZNF793, ZNF793-AS1, MAP4K1-AS1, AC010605.1, IFNL1, PAF1, MED29, DLL3, ENSG00000269188, LGALS17A, MIR641, ITPKC, MIA, ENSG00000237118, CYP2B7P, LYPD4,
RABAC1, ZNF574, ENSG00000289115, ZNF526, CD177, ZNF223, ENSG00000267188, ZNF229, CEACAM16-AS1, TOMM40, ENSG00000267282, AC011481.1, TRAPPC6A, CKM, POLR1G, NOVA2, CCDC61, ENSG00000279161, HNRNPMP2, TMEM160, MEIS3, BSPH1, ELSPBP1, GRIN2D, GRWD1,
SACK1E, TULP2, NUCB1, NUCB1-AS1, FTL, CGB7, ENSG00000283251, NTF4, AC008687.3, ENSG00000283663, RN7SL708P, TRPM4, MIR150, RCN3, CPT1C, LOC124904802, VRK3, ZNF473, ENSG00000287001, NAPSB, NAPSA, SNORD88B, TMEM277P, KLK5, CTU1,
ENSG00000267990, SIGLEC17P, ENSG00000268849, ENSG00000290859, CD33, ENSG00000267905, LIM2, ENSG00000268957, ENSG00000269580, ENSG00000268267, ZNF175, ENSG00000289967, AC018755.1, SIGLEC14, ZNF613, PPP2R1A, ZNF836, ENSG00000267827, AC010320.1, ZNF766, ZNF528, ZNF528-AS1, ZNF701, LOC137778871, ZNF320,
ZNF813, HMGN1P32, ENSG00000232220, MIR935, ENSG00000224579, ENSG00000238094, LILRB1, NLRP7, GP6, DNAAF3-AS1, COX6B2, IL11, ZNF583, ZNF71, ZIM2-AS1, ZNF543, ZNF549, ZNF134, TPRG1LP1, ZNF586, ZNF418, ZNF606, ZNF606-AS1, ZSCAN1, ZNF544,
ENSG00000283515, ENSG00000286104, RPS7, LOC124907726, AC010907.2, SOX11, ENSG00000224128, AC108025.1, LOC112268411, RSAD2, CMPK2, AC007463.1, ENSG00000236790, AC093904.4, AC093904.1, ENSG00000289033, SNORA80B, KCNF1, FLJ33534, CIMIP5, MIR548S, LRATD1, NBAS, DDX1, MYCNOS,
CYRIA, AC023137.1, HS1BP3-IT1, LDAH, APOB, TDRD15, AC012506.3, ENSG00000279526, RPS13P4, MFSD2B, TP53I3, LINC01381, CIMIP2C, CENPA, EMILIN1, SLC5A6, ATRAID, DNAJC5G, ZNF512, ENSG00000259080, ENSG00000277035, AC104695.4, GALNT14, DPY30, ENSG00000288937,
LTBP1, ENSG00000119812, HEATR5B, GPATCH11, EIF2AK2, AC016995.1, LINC02613, SOS1, TMEM178A, LINC02898, AC013480.1, LOC107985876, THADA, ENSG00000278957, ENSG00000277311, ENSG00000276048, SIX2, CRIPT, ENSG00000234690, KCNK12, U6, CHAC2, PSME4, CIMIP6, RPS27A,
CLHC1, ENSG00000233723, PAPOLG, ENSG00000288932, LINC02579, RN7SL211P, MEIS1, ENSG00000232046, LOC101927661, ETAA1, NFU1, ANXA4, SNRNP27, TIA1, SNRPG, LINC01143, ENSG00000279181, DCTN1, MRPL53, DQX1, TACR1, SUCLG1, ENSG00000289076, RETSAT, ELMOD3,
SH2D6, AC062037.3, RNF181, ENSG00000288858, RMND5A, RNF103-CHMP3, FABP1, ZNF892, ENSG00000289370, LMAN2L, ANKRD23, AC092636.1, AFF3, ENSG00000289077, IL36R, LINC01831, ENSG00000233639, POU3F3, AC018730.1, ST6GAL2, RANBP2, AC108463.2, AC017002.6, POLR1B, ENSG00000234174,
PAX8-AS1, PGM5P4-AS1, DPP10, DPP10-AS1, DDX18, ENSG00000226856, LINC01956, INHBB, GLI2, ENSG00000270798, CYP27C1, AC010976.1, MYO7B, WDR33, LINC01856, PTPN18, AMER3, LOC124907890, SMPD4BP, MZT2A, TMEM163, ENSG00000287463, ENSG00000289974, ARHGAP15, ENSG00000232606,
ENSG00000287115, AC092484.1, ENSG00000228236, LYPD6, MMADHC, RND3, GALNT5, AC013731.1, UPP2-IT1, AC005042.2, SPC25, BBS5, ENSG00000251569, SP5, LINC01124, DCAF17, METTL8, DYNC1I2, SLC25A12, AC016737.2, LINC01960, ENSG00000280414, HOXD13, HOXD11, AC009336.1,
ENSG00000237298, CCDC141, ZNF385B, CWC22, ITGA4, NEUROD1, FSIP2, ENSG00000226747, ZSWIM2, ASNSD1, ASDURF, ENSG00000286165, ENSG00000290089, STAT4, CAVIN2, ENSG00000233766, LINC01825, CCDC150, ENSG00000282836, ENSG00000284084, ENSG00000290905, NDUFB3, HYCC2, FASTKD2, MDH1B,
AC007879.2, AC083900.1, RPL37A, RPL37A-DT, IGFBP2, TNS1, CATIP-AS2, MIR26B, IHH, AC114803.1, RESP18, AC009955.2, PAX3, CCDC140, MOGAT1, DOCK10, COL4A4, COL4A3, SLC19A3, PID1, SP140, SP110, ENSG00000230385, ENSG00000235013, C2orf72,
PSMD1, B3GNT7, MIR1244-1, PDE6D, UGT1A3, SH3BP4, AGAP1-IT1, ACKR3, RAB17, ERFE, TWIST2, HDAC4-AS1, AC023787.2, ENSG00000220256, LOC124906196, KIF1A, DTYMK, FAM240C, RSPO4, PSMF1, AL110114.1, LOC100289473, SIRPA, AL117335.1, ENSG00000256566,
EBF4, ADAM33, HSPA12B, ENSG00000274949, SMOX, ADRA1D, PROKR2, AL121757.2, HSPBAP1P1, PLCB4, LAMP5, LAMP5-AS1, AL161938.1, SPTLC3, AL050320.1, ENSG00000273998, KAT14, PET117, SEC23B, ENSG00000280229, INSM1, PAX1, LOC284788, NAPB, AL078587.1,
AL078587.2, TPX2, ENSG00000289492, C20orf203, BPIFB3, CDK5RAP1, ENSG00000288878, ACTL10, EIF2S2, XPOTP1, ENSG00000279253, MIR1289-1, RNU4-40P, NDRG3, MROH8, RPN2, GHRH, BLCAP, AL109614.1, ACTR5, RN7SL116P, SACK1D, LOC124900463, PTPRT, PTPRT-DT,
SGK2, ENSG00000215467, RN7SL443P, HNF4A-AS1, ENSG00000168746, ENSG00000226243, TP53TG5, WFDC2, WFDC13, UBE2C, PLTP, RPL13P2, LOC100131496, AL031666.3, ENSG00000289895, RNU6-563P, RNA5SP486, LINC00494, AL137078.2, CSE1L, CSE1L-DT, PTGIS, PEDS1-UBE2V1, PEDS1, LINC01271,
RIPOR3, KCNG1, NFATC2, ZFP64, TSHZ2, ENSG00000259723, AURKA, CSTF1, ENSG00000124097, ENSG00000225806, PRELID3B, AL365229.1, RBBP8NL, LOC105372710, BX640514.1, SLC17A9, HAR1B, FLJ16779, COL20A1, KCNQ2, SRMS, RTEL1-TNFRSF6B, RTEL1, ENSG00000279610, AL355803.1,
LOC102724159, LINC01667, ENSG00000270533, RNA5SP488, LOC105372738, ENSG00000234159, MIR99AHG, CYYR1-AS1, TCP10L, OLIG2, ENSG00000249209, KCNE1, CLIC6, DSCR9, DSCR4, DSCR8, ENSG00000288266, ENSG00000227406, BACE2, MIR3197, FAM3B, LINC00112, LINC00479, MIR6814, ZBTB21,
ZNF295-AS1, PDE9A, AP001628.2, U2AF1, ENSG00000286549, HSF2BP, RRP1B, TMEM97P1, AATBC, MTND5P1, ENSG00000274225, PTTG1IP, AL844908.2, LINC00163, LINC01694, LOC101928796, SPATC1L, AP001469.3, AP000547.3, TPTEP1, ENSG00000290931, ADA2, SLC25A18, ATP6V1E1, MIR648,
AC007326.2, DGCR2, AC004471.1, ENSG00000286367, UFD1-AS1, C22orf39, CLDN5, ENSG00000281548, TBX1, MIR3618, AC006547.2, AC007663.4, AC007731.5, CCDC74BP1, AIFM3, THAP7, THAP7-AS1, CCDC116, LOC107985532, MIR301B, MIR130B, ENSG00000224086, IGLVI-70, IGLVV-66, IGLV6-57,
ZNF280A, ENSG00000253120, ENSG00000253234, AP000345.3, C22orf15, SPECC1L, ENSG00000215464, SPECC1L-ADORA2A, AP000356.2, LOC124905092, SEZ6L, LOC105372971, Z95115.2, CRYBB1, ENSG00000278404, NEFH, AC000035.1, CABP7, CABP7-DT, AC004882.3, ENSG00000279699, SF3A1, CCDC157, LOC107985579, ENSG00000276664,
RPS26P59, ENSG00000227813, RFPL2, SLC5A4-AS1, RTCB, Z82173.1, LARGE1-AS1, RASD2, APOL2, MIR6819, Z82215.1, AL022313.2, PVALB, Z82185.1, NCF4, C1QTNF6, GALR3, POLR2F-AS1, PICK1, AL022322.1, ENSG00000286144, KCNJ4, APOBEC3D, APOBEC3G, TMA7B,
EP300-AS1, MIR33A, WBP2NL, PHETA2, SCUBE1-AS2, SCUBE1-AS1, SULT4A1, NUP50, NUP50-DT, FBLN1, LINC01589, LOC124905134, ENSG00000273137, HDAC10, MIOX, TYMP, KLHDC7B, CNTN4, ENSG00000288831, LRRN1, GRM7, LMCD1, ENSG00000227110, CPNE9, CIDEC,
PRRT3-AS1, SEC13, SLC6A1, TMEM40, CAND2, ENSG00000250939, FBLN2, LINC00620, GRIP2, DAZL, PLCL2, ENSG00000287069, RARB, RBMS3-AS3, LINC01985, TRANK1, ACAA1, ACVR2B, MIR6822, ZNF620, ENSG00000289169, VIPR1, HHATL, HHATL-AS1, ANO10,
ENSG00000186448, ENSG00000233509, SLC6A20, ENSG00000288720, ENSG00000226933, XCR1, CCR1, ENSG00000288724, CCRL2, CCR5AS, ENSG00000206549, ENSG00000226074, ENSG00000284672, PRSS42P, PTH1R, MYL3, CSPG5, CAMP, PFKFB4, COL7A1, SLC26A6, NCKIPSD, CDHR4, SEMA3F-AS1, LOC101928965,
RNA5SP131, AC097637.3, TLR9, PPM1M, ITIH4, RFT1, CACNA1D, WNT5A, WNT5A-AS1, ACOX2, CFAP20DC, ENSG00000243295, LOC124906379, FHIT, PTPRG, PTPRG-AS1, TMF1, ARL6IP5, SAMMSON, AC112219.2, RNU1-62P, LOC124909396, SHQ1, PDZRN3, ENSG00000278934,
ROBO1, LINC02050, EPHA3, RNU6-712P, ARL13B, ENSG00000285635, ARHGEF28P1, COL8A1, ENSG00000184220, TFG, ALCAM, LINC01990, ABHD10, QTRT2, CCDC191, GAP43, PLA1A, NDUFB4, EAF2, IQCB1, CASR, PARP9, DTX3L, SEMA5B, PDIA5,
ADCY5, UMPS, ENSG00000288713, RNU6-230P, SLC12A8, ENSG00000241439, LOC105374088, KLF15, MGLL, ENSG00000249846, ENSG00000201827, ENSG00000243832, ENSG00000214289, FOXL2, FOXL2NB, MRPS22, SPSB4, GK5, PCOLCE2, PLSCR4, ZIC1, AGTR1, CP, AC093001.2, AC108751.4,
RNF13, AC117386.2, ENSG00000244541, DHX36, PTX3, VEPH1, RARRES1, MFSD1, AC080013.5, IFT80, SMC4, PPM1L, ENSG00000260572, KMT5AP3, NCEH1, AC108667.2, ECT2, NLGN1, NAALADL2, LINC00501, LINC02015, RPL29P34, ENSG00000145075, LINC03184, DNAJC19,
AC084211.1, RPL7L1P8, KLHL6, CYP2AB1P, MIR1224, CHRD, C3orf70, SENP2, NMRAL2P, AHSG, RFC4, AC112907.1, MASP1, LOC101929130, AC068295.1, ENSG00000223812, OPA1, EEF1A1P23, LINC02028, HES1, ENSG00000225742, FAM43A, AC233280.1, ENSG00000290762, ARL8BP1,
LINC00885, ENSG00000289219, ENSG00000236246, ZNF876P, ENSG00000248564, TMEM271, NEUID, AC139887.5, ADRA2C, NSG1, MSX1, EVC2, CRMP1, MRFAP1L1, ENSG00000245468, SORCS2, AFAP1, LOC389199, ENSG00000284648, SLC2A9-AS1, SLC2A9, NKX3-2, FGFBP2, TAPT1, TAPT1-AS1,
CLRN2, PACRGL, PPARGC1A, PCDH7, ENSG00000248215, PSME2P4, TLR6, TMEM156, RFC1, LIAS, RPL9, APBB2, LINC00682, SHISA3, GNPDA2, GABRA4, OCIAD1, OCIAD2, GSX2, KIT, SRD5A3, ENSG00000288695, EXOC1, CEP135, SRP72,
ENSG00000289393, ARL9, HOPX, SPINK2, LINC02380, SULT1B1, DCK, AFM, EREG, PPEF2, AC034139.1, CCDC158, AC107072.1, ENSG00000233860, SOWAHB, RPL7P17, FRAS1, CFAP299, PRKG2-AS1, ENSG00000289480, ENSG00000250325, ENSG00000270842, MAPK10, PTPN13, ENSG00000284968,
ENSG00000249262, SPP1, BMPR1B, STPG2, ADH1B, SLC9B2, AC004053.1, TBCK, AIMP1, ETNPPL, MCUB, ENPEP, ENSG00000250103, ENSG00000288685, ARSJ, NDST3, METTL14, METTL14-DT, NDNF, ENSG00000250344, CCNA2, BBS7, BBS7-DT, AC053545.1, BBS12,
ENSG00000224786, FAT4, LOC101927259, SCLT1, C4orf33, ELMOD2, RNF150, INPP4B, GYPA, POU4F2, PRMT9, ARHGAP10, RN7SL254P, GATB, LINC02273, AC079340.3, RNF175, DCHS2, GLRB, GRIA2, TRIM61, AC080188.1, ENSG00000229204, GALNTL6, AC093849.1,
ENSG00000286039, ENSG00000289210, ENSG00000248249, VEGFC, AC108169.1, ENSG00000289951, LINC02363, AC084871.1, FAM149A, F11, ZFP42, LINC02434, SLC9A3, LOC124900931, SLC6A19, ENSG00000249116, UBE2QL1, ENSG00000205976, ENSG00000279075, ENSG00000248537, SEMA5A, SNHG18, DNAH5, RETREG1, LOC646012,
CDH10, MTMR12, SLC45A2, SLC1A3, EGFLAM-AS5, DAB2, ENSG00000289699, RIMOC1, NIM1K, NNT, ENSG00000248092, PARP8, ENSG00000289056, AC008808.2, PELO, ITGA1, CDC20B, MTREX, DHX29, DDX4, ELOVL7, IPO11, SREK1IP1, CWC27, TRIM23,
TRAPPC13, SHLD3, AC106798.1, AC024581.1, SLC30A5, MCCC2, PTCD2, LINC02056, ENSG00000249743, ENSG00000247993, ARHGEF28, POC5, IQGAP2-AS1, PDE8B, OTP, BHMT, ENSG00000251001, CKMT2, VCAN, ENSG00000245526, ENSG00000289008, AC093510.2, LUCAT1, ARRDC3, NR2F1-AS1,
ENSG00000287180, AC008840.1, GLRX, GGCTP1, AC020900.1, RGMB-AS1, AC008522.1, FAM174A, FAM174A-DT, PDZPH1P, TMEM232, WDR36, AC008572.1, EPB41L4A, EPB41L4A-DT, CDO1, ENSG00000250678, PRR16, LOC102467226, SNCAIP, ENSG00000272139, SNCAIP-AS3, ENSG00000248752, CDC42SE2, ENSG00000231585,
ENSG00000281938, AC063976.1, P4HA2, PDLIM4, SLC22A5, MIR3936HG, KIF3A, LEAP2, LOC105379178, ENSG00000250244, ENSG00000280104, SAR1B, PITX1-AS1, CXCL14, SLC25A48, AC034206.1, IL9, SPOCK1, KLHL3, MZB1, AC008667.1, CYSTM1, SRA1, ENSG00000283155, CD14,
DND1, VTRNA1-2, TAF7, ENSG00000288095, ENSG00000287726, ENSG00000254099, NDFIP1, SH3RF2, JAKMIP2-AS1, IL17B, MIR145, PDGFRB, CAMK2A, ARSI, MYOZ3, ENSG00000250309, AC026688.2, NIPAL4, ENSG00000285868, SOX30, IL12B, PTTG1, GABRB2, LOC102546299, WWC1,
C5orf58, LOC100128059, ENSG00000253348, RANBP17, TLX3, LINC01944, ENSG00000288737, STC2, ENSG00000253959, MSX2, ENSG00000251670, MIR4634, HRH2, ENSG00000289731, ENSG00000290935, MIR4281, UNC5A, HK3, LMAN2, RGS14, PFN3, ENSG00000246596, ENSG00000290968, NHP2, ENSG00000289726,
ZFP2, ZNF354C, HMGB3P22, FLT4, OR2V1, AC008443.9, RACK1, TRIM52, ENSG00000248275, ENSG00000285578, LINC03066, IRF4, AL357054.3, AL033381.3, FOXF2, MIR6720, FOXC1, MIR4645, LOC124906551, LINC02525, AL136307.1, LY86, AL031123.2, LOC105374901, AL136361.1,
ENSG00000219993, ENSG00000238076, GCNT2, TMEM14C, GCM2, ENSG00000235051, RNF182, STMND1, CAP2, RNF144B, ID4, MBOAT1, ENSG00000227803, ENSG00000287483, CDKAL1, TDP2, ACOT13, ARMH2, RIPOR2, ENSG00000262400, H1-1, ENSG00000291336, H2AC6, H4C4, H2AC9P,
H1-3, H3C8, BTN3A2, BTN2A3P, H2BC11, H2AC11, H4C9, ENSG00000290032, H2BC12, ZNF391, LINC01012, H2BC13, ENSG00000217862, ENSG00000176933, ZSCAN26, ENSG00000276302, ENSG00000286819, Z98745.2, SCAND3, SCAND3-AS1, LINC01623, OR2H1, HLA-H, ENSG00000230521, ENSG00000227262,
HLA-K, POLR1H, POLR1HASP, ENSG00000278773, RNF39, HLA-L, TRIM39-RPP21, NRM, RN7SL353P, ENSG00000237775, HLA-C, ENSG00000288813, ENSG00000204422, ENSG00000255552, DDAH2, SLC44A4, ENSG00000244255, TNXB, ENSG00000286974, PPT2-EGFL8, LOC100507547, ENSG00000285085, AGER, TAP2, ENSG00000250264,
HLA-Z, ENSG00000289559, AL645941.3, COL11A2P1, COL11A2, ENSG00000225463, MIR6834, RPS10, RPS10-NUDT3, SNRPC, BLTP3A, RPL10A, LOC124901310, LOC124900228, AL033519.5, ETV7, ENSG00000224666, KCTD20, PXT1, RNU1-88P, RAB44, CCDC167, ENSG00000237947, TREML2, RNU6-643P,
MDFI, RPL7L1, PEX39, CNPY3, ENSG00000287825, ENSG00000231113, GNMT, RRP36, SRF, CRIP3, ABCC10, LOC105375070, TMEM151B, ENSG00000237530, PLA2G7, TNFRSF21, TFAP2B, TMEM14A, KILH, LINC01564, SACK1B, PRIM2, ENSG00000218048, SCAT8, ENSG00000227706,
AL713998.4, ADGRB3, ENSG00000230910, LOC127898563, COL9A1, ENSG00000279289, LINC00472, MTO1, ENSG00000229862, SNAP91, ENSG00000287294, LOC100421093, NT5E, LOC124901358, SRSF12, TUBB3P1, EPHA7, ENSG00000289081, FUT9, FUT9-DT, COQ3, TSTD3P, CCNC, R3HDM2P2, LIN28B-AS1,
ENSG00000290011, POPDC3, ENSG00000289020, RPL23AP50, NR2E1, AFG1L, RNY3P11, ZBTB24, ZBTB24-DT, DDO, LOC105377940, ENSG00000219329, GTF3C6, RPF2, SLC60A2-DT, LINC02518, ENSG00000289198, TSPYL4, RWDD1, ENSG00000289304, FAM162B, SLC35F1, FAM184A, NKAIN2, RNF217-AS1,
RNA5SP217, LAMA2, ARHGAP18, SMLR1, STX7, EYA4, TCF21, TARID, SLC2A12, MAP7, MAP7-AS1, OLIG3, PERP, ENSG00000274594, ENSG00000288714, RNA5SP221, PHACTR2, ENSG00000276680, RAB32, ENSG00000289851, STXBP5, AL033504.1, ULBP3, PLEKHG1, CCDC170,
ESR1, ENSG00000275419, TIAM2, SYTL3, PLG, LOC124901499, LOC101929297, CCR6, DACT2, PDCD2, ENSG00000249852, ENSG00000248767, AC188617.2, ADAP1, MICALL2, ENSG00000283991, AIMP2, PMS2, EIF2AK1, CYTH3, C1GALT1, ICA1, ENSG00000229970, ENSG00000244239, TMEM106B,
CRPPA-AS1, CRPPA, LOC317727, AGR2, LINC02889, AC003986.2, TWIST1, AC003986.3, AC003986.1, DNAH11, KLHL7, ENSG00000230658, GSDME, CYCS, AC091705.1, ENSG00000253552, HOXA4, HOXA7, HOXA10, AC005013.1, TRIL, ENSG00000225264, DPY19L2P3, LOC105375216, ENSG00000270889,
TRGV5, TRGV2, ENSG00000233854, POU6F2-AS1, AC004837.2, ENSG00000289403, BLVRA, ENSG00000229497, LINC00957, ENSG00000285596, ENSG00000290758, DBNL, ENSG00000288746, RAMP3, ENSG00000290107, LINC02902, VWC2, ZPBP, ENSG00000287521, LINC01446, EGFR, ENSG00000233028, ENSG00000232727, ZNF273, ENSG00000226767,
ENSG00000272693, LINC03006, CALN1, TYW1B, AC211476.2, PMS2P7, STAG3L3, SPDYE10, ENSG00000225969, GTF2IRD1, CCL24, ZP3, POMZP3, CCDC146, ENSG00000214439, ENSG00000291121, SEMA3D, ADAM22, STEAP2, STEAP2-AS1, FAM133B, VPS50, BET1, COL1A2, ENSG00000231764,
DLX5, ASNS, CCZ1P1, ENSG00000284707, PDAP1, TRIM4, MIR25, MIR93, MIR106B, AC073842.1, MIR4658, CASTOR3P, PMS2P1, ENSG00000272752, ENSG00000290682, PILRA, SAP25, TFR2, EPHB4, UFSP1, AZGP1P2, IFT22, AC073517.1, POLR2J3-UPK3BL2, POLR2J3,
POLR2J2, POLR2J2-UPK3BL1, NFE4, NAPEPLD, RELN, ENSG00000237606, EFCAB10-AS1, ATXN7L1, AC005050.3, CTB-30L5.1, CBLL1, CBLL1-AS1, ENSG00000287011, LINC01392, MIR6132, WNT2, CPED1, WNT16, AASS, ENSG00000234418, FEZF1, GRM8, PRRT4, METTL2B, CCDC136,
ENSG00000242162, STRIP2, ZC3HC1, CPA1, CALD1, DGKI, ENSG00000289438, ATP6V0A4, RNU6-1272P, IFT56, DENND11, TRBV7-6, WBP1LP1, TRPV5, KEL, GSTK1, TMEM139, ENSG00000286171, AC073140.2, RNY3, ZNF282, ZNF212, SSPOP, GIMAP8, ABCB8,
LOC128092247, DRC11L, AC005486.1, LINC01287, HTR5A, AC008060.2, SHH, AC006003.1, PTPRN2, ENSG00000229435, ENSG00000288985, AC100797.1, AF067845.5, AC100810.3, MCPH1, MCPH1-DT, MIR4659A, MIR4659B, ENSG00000291048, ENSG00000248538, TNKS, MIR124-1HG, MIR124-1, FAM167A, GATA4,
AC011586.1, LZTS1, NPM2, LGI3, PPP3CC, BIN3, EGR3, PEBP4-AS1, PEBP4, RHOBTB2-AS1, TNFRSF10B, TNFRSF10A, TNFRSF10A-DT, LOC105379327, ENSG00000289461, NKX2-6, AC012574.1, ENSG00000253100, CHRNA2, EPHX2, CLU, MIR6843, ELP3, PNOC, AC124067.2,
AC124067.4, STAR, LETM2, POLB, POTEA, RNU6-819P, LINC02947, LOC101929268, ENSG00000254274, ENSG00000274310, RPS20, SNORD54, ENSG00000253603, LINC00968, LINC01602, NSMAF, LINC01414, MIR124-2HG, BHLHE22, BHLHE22-AS1, AC084082.1, RRS1, RRS1-DT, ENSG00000213003, RDH10-AS1,
ZFHX4, LOC124902076, MRPS28, ENSG00000290914, LRRCC1, RBIS, ENSG00000254380, CALB1, RAD54B, MIR3150BHG, MIR3150A, MIR3150B, UQCRB, UQCRB-AS1, TSPYL5, RPS2P33, LAPTM4B, POP1, RIDA, COX6C, AC105328.1, FBXO43, POLR2K, AP000424.2, ANKRD46,
ENSG00000250929, NUDCD1, ENY2, KCNV1, AC027451.1, TRPS1, SAMD12, ENSG00000281641, SNTB1, ENSG00000272502, HAS2-AS1, MTSS1, ENSG00000253111, AC018714.2, MIR1208, ENSG00000289316, ENSG00000283197, KHDRBS3, AC040914.1, ENSG00000279766, AC011676.1, GPR20, ENSG00000289263, LOC124900270, ENSG00000291308,
MINCR, RNU6-220P, ZC3H3, RN7SKP175, AC067930.8, AC067930.3, ENSG00000255050, NAPRT, ENSG00000279605, AC234917.1, AC109322.1, MIR6847, MIR7112, AC233992.1, FOXH1, GPT, DOCK8-AS1, ERMP1, TPD52L3, PTPRD, PTPRD-DT, LURAP1L-AS1, ENSG00000289969, BNC2-AS1, BNC2,
PSMC3P1, MLLT3, KLHL9, ELAVL2, TUSC1, PLAA, MOB3B, ENSG00000285103, PTENP1, PTENP1-AS, MYORG, ENHO, CNTFR, VCP, ENSG00000279083, AL133410.2, HRCT1, GLIPR2, PAX5, AL513165.1, SLC25A51, ADGRF5P1, FAM88B, LERFS, LOC100996643,
FLJ43315, LOC105379444, KLF9, ENSG00000289163, TMC1, KIF27, SLC28A3-AS1, IARS1, WNK2, MIR548AU, LOC101928014, PTPDC1, ZNF169, LINC02603, AL161729.2, RNU6-1160P, SLC35D2, ENSG00000254633, ENSG00000228174, COL15A1, ENSG00000270412, ERP44, INVS, PLPPR1, ENSG00000234502,
SMC2, ZNF462, EPB41L4B, ZFP37, SLC31A2, AL162727.1, ENSG00000227482, COL27A1, PAPPA, AL137024.1, ASTN2, CDK5RAP2, FBXW2, B3GALT9, STOM, LOC102723324, PDCL, CRB2, LHX2-AS1, LOC613206, NR5A1, ENSG00000236643, HSPA5, HSPA5-DT, LMX1B,
LMX1B-DT, ZNF79, RPL12, AL162586.2, AK1, DPM2, MIR3154, AL391056.2, ENSG00000288956, HMCN2, FIBCD1, PRRT1B, GBGT1, ENSG00000285245, ABO, REXO4, SLC2A6, MIR4669, AL669970.1, LHX3, ENSG00000279813, CCDC187, MIR6722, LCN8, GRIN1,
RNF224, STPG3-AS1, BX255925.4, NSMF, PNPLA7, MRPL41, MT-TF, MT-RNR1, MT-TV, MT-RNR2, MT-ND3, MT-ND4, MT-CO3, MT-TG, MT-TR, MT-ND4L, MT-ND5, MT-TH, MT-TS2, MT-TL2, AL672277.1, ARSD, ENSG00000285679, ARHGAP6, GPM6B,
PIR, ADGRG2, BCLAF3, EIF1AX, MBTPS2, SAT1, SAT1-DT, LOC127933115, PDK3, ENSG00000233928, AL591378.1, ENSG00000223723, TSPAN7, MID1IP1, AF241728.2, ENSG00000287223, ENSG00000270069, ENSG00000288759, SSX13P, ENSG00000233139, LOC791091, RBM3, AC115618.1, RNU6-722P, MAGIX,
PLP2, SYP-AS1, GAGE12J, PAGE1, CCNB3, AL158055.1, AC233976.1, NUDT11, MAGED1, MAGEH1, MIR4536-2, MIR4536-1, ZXDB, HEPH, OPHN1, EDA, OTUD6A, DLG3, FOXO4, NLGN3, ITGB1BP2, OGT, PIN4, HDAC8, ENSG00000285547,
SLC16A2, MAGEE1, MAGT1, ATP7A, ENSG00000248503, RPS6KA6, DIAPH2-AS1, ARMCX2, BEX5, AL035427.1, LL0XNC01-250H12.3, TCEAL3, TCEAL1, ZCCHC18, MID2, IRS4, ENSG00000237863, NXT2, SNORD96B, RTL9, DANT2, RNF113A, NDUFA1, NKAP, ENSG00000282933,
MEMO1P4, STAG2, ENSG00000232412, ENSG00000232054, APLN, LOC105373334, MBNL3, GPC3, ENSG00000235813, RTL8C, INTS6L, INTS6L-AS1, SAGE1, CT45A10, ENSG00000291054, SLITRK4, SLITRK2, AFF2, CD99L2, HMGB3, PASD1, MAGEA4, CSAG1, MAGEA12, CSAG4,
MAGEA1, PWWP4, PLXNB3, MIR3202-1, IRAK1, MIR718, TKTL1, TEX28, AC245140.3, TAFAZZIN, ATP6AP1, ATP6AP1-DT, FAM50A, FAM3A, CLIC2, VAMP7, RPS4Y1, AC006040.1, PRKY, TMSB4Y, ENSG00000290853, NLGN4Y

Transcription factor: EGR1 (early growth response 1)
